PMC7827874 F2
Homo sapiens, Enrichr library PFOCR Pathways 2023

Study: PMC7827874
Set type: genes read from a pathway figure of a published paper
Resource: https://pfocr.wikipathways.org/

Genes (14):
- ID1 (inhibitor of DNA binding 1)
- SMAD2 (SMAD family member 2)
- SMAD3 (SMAD family member 3)
- JAG1 (jagged canonical Notch ligand 1)
- SMAD5 (SMAD family member 5)
- SMAD6 (SMAD family member 6)
- BMPR2 (bone morphogenetic protein receptor type 2)
- SMAD1 (SMAD family member 1)
- NODAL (nodal growth differentiation factor)
- CDC42 (cell division cycle 42)
- TGFBR2 (transforming growth factor beta receptor 2)
- SMAD7 (SMAD family member 7)
- SMAD4 (SMAD family member 4)
- ID3 (inhibitor of DNA binding 3)
